Organism: Gallus gallus
Source: Gene Ontology annotations
Aspect: cellular component
Evidence codes: IBA biological aspect of ancestor

Genes annotated directly: part of, IBA (6):
A0A8V0Y811, GID4, MAEA, RANBP10, RMND5A, WDR26

GO term: GID complex
A protein complex with ubiquitin ligase activity that, in Saccharomyces cerevisiae, is involved in proteasomal degradation of fructose-1,6-bisphosphatase (FBPase) and phosphoenolpyruvate carboxykinase during the transition from gluconeogenic to glycolytic growth conditions. It appears to play a broader role in cellular homeostasis and development in other species.
Identifier: GO:0034657
Synonyms: C-terminal to LisH complex; CTLH complex
Parent terms: is a ubiquitin ligase complex
